POGK (pogo transposable element derived with KRAB domain)
Homo sapiens, ChEA3 tissue library, liver

Content: genes co-expressed with the factor in samples of this tissue

Co-expressed genes (300):
PRRC2C, RPRD2, PI4KB, UBAP2L, PIP5K1A, SLC39A1, BCL9, COPA, HMGXB4, UBE2Q1, POGZ, ENAH, ZNF687, ASH1L, TCF20, IQGAP3, SF3B4, PRCC, SEPTIN3, ISG20L2, SMAD5, SLC4A3, SNX27, VPS72, ARNT2,
ADAR, ENTREP3, RNF115, ENSA, VPS45, ZFP62, NCSTN, ATF6, MTCL2, ATN1, VEZF1, DGKH, GBA1, OTUD7B, SETDB1, FGD6, INTS3, SIPA1L3, SMG7, PYGO2, ZNF623, ZBTB4, AAK1, SCD5, MPZL1,
OR2T6, BICC1, TPM3, YY1AP1, RASAL2, HNRNPUL1, DSG2, GATAD2B, ARHGEF11, MAPK8IP2, PEA15, TP53BP2, HUNK, RAI1, SEMA4F, MTMR11, NCOA6, SLC38A1, SHC1, ETV3, RNF213, KHDC4, LYSMD1, SLC9A3, STK32A,
PPIP5K1, AHCTF1, MTCL1, RNF19A, ARHGAP21, APP, PIAS3, ZNF496, DARS2, ATP1B1, SULT1C4, JOSD1, ARHGEF34P, VEZT, ZNF736P4Y, MYO1C, EVC, PPDPF, PRR36, IQCE, MFSD6, NBPF19, SP1, PTGFRN, PLP2,
AC139103.1, PMEPA1, LHFPL4, RUSC1, SH2D3A, PROSER3, GRID2IP, RALGAPB, SPATA12, RFX5, SPTBN1, BOD1L1, SMG5, SON, RASSF3, UEVLD, PCDHGC5, GCNT4, CHML, ZNF664, DLGAP4, PTPN14, STRN4, C22orf46P, IPO9,
LPP, GOLPH3L, DDR1, RBM8A, ILF2, PAQR5, SLC22A15, C1orf198, RP11-367O10.1, ASAP1, MINDY2, TACC1, ATRX, ITGAV, USP42, GDI1, DDX17, RNF44, CHD3, KIF5B, GABBR1, RBBP8, NEURL3, TAGLN2, AHNAK,
LTAP1, RUSC2, SPIN1, EPPK1, DIDO1, CRMP1, ZNF532, NCOA3, DNAH10OS, PACS1, PTK2, MRTFA, WAC, PCLO, NRM, CREB5, ITGB5, SEPTIN8, PPP1R9A, PSORS1C1, CBFA2T2, CUX1, EHF, RAB3IP, CAMSAP2,
BAZ2A, DYNLL1P6, ZNF217, CS, TMEM65, RAC1, VSIG8, SYT13, EPB41L1, ARPIN, RP4-785J1.1, WNK2, RUNX1, RBFOX2, MRTFB, BAZ1B, SLFN13, LONRF2, CH17-164J11.1, CARMIL1, MYO19, UBD, TP53BP1, ADAM10, MACROH2A1,
FNBP1L, TIPRL, RANGAP1, ASAP2, CCDC97, KLHL29, PPP1R13L, ARPP19, FOXJ2, BBX, CLCF1, DTX3, SLC13A1, ANKRD52, RP11-57B24.1, WDR26, TRIM47, DNAL4, RHPN1, ZNF142, ITGB8, TP53I11, C3orf52, SLC39A6, ZBED4,
BCOR, AC009014.3, HDAC7, ZNF704, MECP2, TMEM179, MAML1, RP11-443P15.2, DCDC2, KIF3A, SPTAN1, DEDD, CEP89, WIPF2, ARHGEF5, PARD3, TMEM132A, LMNA, ZNF609, CHTOP, GUCY1B2, DMWD, PLXNB2, JADE2, EPHA10,
GON4L, DYRK2, MXRA5, CAP2, PHF20, KCTD1, GABRE, NIPA1, EP300, CEP126, SEL1L3, TJP1, KCTD17, PBX1, SACK1H, BBS1, EPN2, SMARCE1, B3GNT9, RP11-71C5.2, ZNF292, ST6GALNAC2, OBSCN, GBA1LP, SNAP25,
CTB-1I21.2, CNNM4, TMEM184B, ATF7, PAWR, SAMD4B, RTL10, TMCO1, PWWP2B, CTNND1, CCDC74B, CAPRIN1, SSR2, NUMA1, CSNK1E, IFT140, B3GNT5, CHMP3, CTNNA1, GPC4, PLXNA3, TMEM130, SMCR8, GCSAM, ARFGEF3
